Organism: Homo sapiens
Source: Harmonizome dataset Phosphosite Textmining Biological Term Annotations
Set type: biological term
Association: protein-biological term associations by occurrence of biological term in abstracts of publications describing phosphosite on protein
Measurement: association by text-mining

Genes (57):
- ACACA (acetyl-CoA carboxylase alpha)
- ACACB (acetyl-CoA carboxylase beta)
- AKT1 (AKT serine/threonine kinase 1)
- ASS1 (argininosuccinate synthase 1)
- CALM1 (calmodulin 1)
- CAMK2A (calcium/calmodulin dependent protein kinase II alpha)
- CAV1 (caveolin 1)
- EGFR (epidermal growth factor receptor)
- ESR1 (estrogen receptor 1)
- FLT1 (fms related receptor tyrosine kinase 1)
- FOXO1 (forkhead box O1)
- GCH1 (GTP cyclohydrolase 1)
- GRIN1 (glutamate ionotropic receptor NMDA type subunit 1)
- GSK3A (glycogen synthase kinase 3 alpha)
- GSK3B (glycogen synthase kinase 3 beta)
- GUCY1A1 (guanylate cyclase 1 soluble subunit alpha 1)
- GUCY1B1 (guanylate cyclase 1 soluble subunit beta 1)
- HSP90AB1 (heat shock protein 90 alpha family class B member 1)
- INSR (insulin receptor)
- IRS1 (insulin receptor substrate 1)
- JAK1 (Janus kinase 1)
- JAK2 (Janus kinase 2)
- KDR (kinase insert domain receptor)
- MAP2K1 (mitogen-activated protein kinase kinase 1)
- MAP2K2 (mitogen-activated protein kinase kinase 2)
- MAPK1 (mitogen-activated protein kinase 1)
- MAPK14 (mitogen-activated protein kinase 14)
- MAPK3 (mitogen-activated protein kinase 3)
- MAPK7 (mitogen-activated protein kinase 7)
- MAPK8 (mitogen-activated protein kinase 8)
- MAPT (microtubule associated protein tau)
- MBP (myelin basic protein)
- MTOR (mechanistic target of rapamycin kinase)
- NFKBIA (NFKB inhibitor alpha)
- NOS1 (nitric oxide synthase 1)
- NOS2 (nitric oxide synthase 2)
- NOS3 (nitric oxide synthase 3)
- PDPK1 (3-phosphoinositide dependent protein kinase 1)
- PIAS1 (protein inhibitor of activated STAT 1)
- PIK3R1 (phosphoinositide-3-kinase regulatory subunit 1)
- PLCB3 (phospholipase C beta 3)
- PLCG1 (phospholipase C gamma 1)
- PPP1R12A (protein phosphatase 1 regulatory subunit 12A)
- PRKAA1 (protein kinase AMP-activated catalytic subunit alpha 1)
- PRKAA2 (protein kinase AMP-activated catalytic subunit alpha 2)
- PRKCA (protein kinase C alpha)
- PRKCB (protein kinase C beta)
- PRKCZ (protein kinase C zeta)
- RPS6KB1 (ribosomal protein S6 kinase B1)
- SRC (SRC proto-oncogene, non-receptor tyrosine kinase)
- STAT1 (signal transducer and activator of transcription 1)
- STAT3 (signal transducer and activator of transcription 3)
- STK11 (serine/threonine kinase 11)
- SYK (spleen associated tyrosine kinase)
- TBXA2R (thromboxane A2 receptor)
- TP53 (tumor protein p53)
- VASP (vasodilator stimulated phosphoprotein)

Gene list: nitric-oxide-synthase-type-iii
